Organism: Mus musculus
Source: miEAA, miRWalk GO mature

microRNAs (3):
mmu-miR-124-3p, mmu-miR-425-5p, mmu-miR-7b-5p

microRNA set: GO0007548 sex differentiation
